# positive regulation of prostaglandin secretion

Organism: Gallus gallus
Source: Gene Ontology annotations
Aspect: biological process
Evidence codes: IEA electronic annotation

Any process that activates or increases the frequency, rate or extent of the regulated release of a prostaglandin from a cell.

Genes annotated directly (2):
- PLA2G10 (phospholipase A2 group X): involved in, IEA
- MIF (macrophage migration inhibitory factor): involved in, IEA

Further genes annotated to more specific terms (2):
TNFRSF11A, TNFSF11

Identifier: GO:0032308
Synonyms: up regulation of prostaglandin secretion; up-regulation of prostaglandin secretion; upregulation of prostaglandin secretion
Parent terms: is a positive regulation of icosanoid secretion; is a regulation of prostaglandin secretion; is a positive regulation of secretion by cell
Regulates: positively regulates prostaglandin secretion
Child terms with annotated genes: positive regulation of fever generation by positive regulation of prostaglandin secretion (2)
